# GOBP_REGULATION_OF_EXIT_FROM_MITOSIS

Organism: Mus musculus
Source: MSigDB 2026.2.Mm, GO biological process

regulation of exit from mitosis

Members (15):
Birc5, Cdc14a, Cdc14b, Cdkn1b, Cdkn1c, Mad2l1bp, Mir124a-1, Mir124a-2, Mir124a-3, Neurog1, Npm2, Rgcc, Tgfb1, Ube2c, Zw10

Exact source: GO:0007096
